Disease: X-linked spermatogenic failure 2
Species: Homo sapiens
Database: Rat Genome Database disease ontology annotations
Description: A spermatogenic failure that is characterized by meiotic arrest of spermatocytes and mixed testicular atrophy that has material basis in X-linked inheritance of mutation in the TEX11 gene on chromosome Xq13.
Identifier: DOID:0070185
Synonyms: male infertility from defect in meiosis; SPGFX2; TEX11-RELATED CONDITION
Parent terms: is a X-linked recessive disease; is a spermatogenic failure; is a azoospermia
Evidence codes: IAGP association of genotype and phenotype

Genes annotated directly (1):
- TEX11 (testis expressed 11): IAGP from ClinVar; IAGP from OMIM; IAGP from ClinVar PMID:25741868; 1 more
